GO0007276 gamete generation
Mus musculus, miEAA, miRWalk GO mature

microRNAs (5):
mmu-miR-124-3p, mmu-miR-181a-5p, mmu-miR-199a-3p, mmu-miR-324-3p, mmu-miR-362-5p
